Compound: PD230285
Species: Homo sapiens
Database: Probes & Drugs

Targets (11):
- ALDH1A1 (aldehyde dehydrogenase 1 family member A1): biochemical pActivity 4.6
- FBXO3 (F-box protein 3): biochemical pActivity 5.0
- FFP: biochemical pActivity 4.35
- HPGD (15-hydroxyprostaglandin dehydrogenase): biochemical pActivity 4.7
- HSD17B10 (hydroxysteroid 17-beta dehydrogenase 10): biochemical pActivity 5.3
- IMPA1 (inositol monophosphatase 1): biochemical pActivity 5.0
- KMT2A (lysine methyltransferase 2A): biochemical pActivity 4.55
- MAPT (microtubule associated protein tau): biochemical pActivity 4.45
- MEN1 (menin 1): biochemical pActivity 4.55
- RXFP1 (relaxin family peptide receptor 1): biochemical pActivity 4.6
- TGR: biochemical pActivity 4.5
